GOMF_PHOSPHATIDYLINOSITOL_3_KINASE_ACTIVATOR_ACTIVITY
Mus musculus, MSigDB 2026.2.Mm, GO molecular function

phosphatidylinositol 3-kinase activator activity

Exact source: GO:0141038

Members (7):
Irs2, Irs4, Sh3glb1, Lyn, Irs1, Prkd1, Irs3
